# siRNA processing

Organism: Danio rerio
Source: Gene Ontology annotations
Aspect: biological process
Evidence codes: IBA biological aspect of ancestor; IEA electronic annotation; ISS sequence or structural similarity

A process leading to the generation of a functional small interfering RNA (siRNA). Includes the cleavage of double-stranded RNA to form small interfering RNA molecules (siRNAs) of 21-23 nucleotides. May also include amplification of the siRNA by RNA-directed RNA polymerase.

Genes annotated directly (4):
- dicer1 (dicer 1, ribonuclease III): involved in, IEA; ISS; IBA
- henmt1 (HEN methyltransferase 1): involved in, IBA
- prkra (protein kinase, interferon-inducible double stranded RNA dependent activator): involved in, ISS; IBA
- tarbp2 (TAR (HIV) RNA binding protein 2): involved in, IBA; IEA

Identifier: GO:0030422
Synonyms: chromatin silencing by small RNA, production of guide RNAs; chromatin silencing by small RNA, production of siRNA; production of guide RNAs involved in chromatin silencing by small RNA; production of guide RNAs involved in RNA interference; production of siRNA involved in chromatin silencing by small RNA; production of siRNA involved in post-transcriptional gene silencing by RNA
Parent terms: is a regulatory ncRNA processing
